Term: Marinesco-Sjogren syndrome
Species: Homo sapiens
Database: DISEASES (Jensen lab), knowledge channel; confidence from 1 to 5
Description: A syndrome characterized by congenital cataracts, cerebellar ataxia, progressive muscle weakness due to myopathy, and delayed psychomotor development.
Identifier: DOID:0080195
Synonyms: Garland-Moorhouse syndrome; hereditary oligophrenic cerebello-lental degeneration; Marinesco-Garland syndrome; Marinesco Sjogren Garland syndrome; Marinesco-Sjogren-like syndrome (MSLS); Marinesco Sjogren syndrome hypergonadotrophic hypogonadism
Parent terms: is a autosomal recessive cerebellar ataxia; is a muscular disease; is a intellectual disability; is a syndrome; is a cataract

Genes annotated directly (1):
- SIL1 (SIL1 nucleotide exchange factor): confidence 5, MedlinePlus
